Disease: Microspherocytosis
Species: Homo sapiens
Database: DisGeNET, all sources
UMLS: C4025285
Class: Disease or Syndrome

Score 0.1 to 0.3 (3):
RPL5, SPTA1, DIPK1A

Score below 0.1, mostly text-mined (10):
- SERPINA3 (serpin family A member 3)
- ACTG1 (actin gamma 1)
- ACTG2 (actin gamma 2, smooth muscle)
- TGM2 (transglutaminase 2)
- FHL5 (four and a half LIM domains 5)
- ACOT7 (acyl-CoA thioesterase 7)
- QPCT (glutaminyl-peptide cyclotransferase)
- ACTBL2 (actin beta like 2)
- POTEKP (POTE ankyrin domain family member K, pseudogene)
- POTEM (POTE ankyrin domain family member M)
